GO term: cellular response to cisplatin
Species: Homo sapiens
Database: Gene Ontology annotations
Description: Any process that results in a change in state or activity of a cell (in terms of movement, secretion, enzyme production, gene expression, etc.) as a result of a cisplatin stimulus.
Identifier: GO:0072719
Parent terms: is a cellular response to chemical stimulus; is a response to cisplatin
Aspect: biological process
Evidence codes: IEA electronic annotation; IMP mutant phenotype

Genes annotated directly (3):
- DDX11 (DEAD/H-box helicase 11): involved in, IMP PMID:23797032
- TIMELESS (timeless circadian regulator): involved in, IMP PMID:23797032
- RAD51 (RAD51 recombinase): involved in, IEA
